# Fanconi-Bickel Syndrome

Organism: Mus musculus
Source: PathWhiz, Enrichment Map gene sets
Note: members projected from human orthologs

Genes (14):
- Aldob (aldolase B, fructose-bisphosphate)
- Bpgm (2,3-bisphosphoglycerate mutase)
- Eno1b (enolase 1B, retrotransposed)
- G6pc3 (glucose 6 phosphatase, catalytic, 3)
- Galm (galactose mutarotase)
- Gapdhs (glyceraldehyde-3-phosphate dehydrogenase, spermatogenic)
- Gpi1 (glucose-6-phosphate isomerase 1)
- Hk1 (hexokinase 1)
- Pfkp (phosphofructokinase, platelet)
- Pgam1 (phosphoglycerate mutase 1)
- Pgk2 (phosphoglycerate kinase 2)
- Pkm (pyruvate kinase, muscle)
- Slc2a13 (solute carrier family 2 (facilitated glucose transporter), member 13)
- Tpi1 (triosephosphate isomerase 1)

Identifier: PW121892
